Organism: Homo sapiens
Source: miEAA, NPInter mature

microRNAs (6):
- hsa-miR-134-5p
- hsa-miR-154-3p
- hsa-miR-21-3p
- hsa-miR-3118
- hsa-miR-409-5p
- hsa-miR-590-3p

microRNA set: C12orf45
